# hsa-miR-548f

Organism: Homo sapiens
Source: Harmonizome dataset TargetScan Predicted Nonconserved microRNA Targets
Set type: microRNA
Association: target gene-microRNA associations predicted using nonconserved miRNA seed sequences
Measurement: association by computational motif search

Genes (889):
OSM, ZNF492, BMP2K, NTN4, SLITRK6, PAPPA, ATL1, IL17RB, PARPBP, BTF3, TTC39B, RAB31, ZNF407, APLF, PAIP1, TMEM171, ZNF658, MMADHC, CHST14, FNBP4, CAMTA1, FOXJ2, ERMAP, FJX1, ZNF91,
NRK, PPM1B, DENND1B, VMA21, ITPR1, PNPLA4, PIWIL4, NGF, MAP4, PALLD, VSTM4, ZMYND11, ZNF230, SETD4, ZNF229, CENPH, PSIP1, RUVBL1, SLC28A3, SLC39A12, UNC45B, BEX2, SP3, TOMM20, HPS3,
RNF138, SLC43A2, B3GAT1, TJP2, TSTD2, PTPN12, ARSK, COX15, ZNF507, ME2, TDRD6, ASB15, RFESD, ZNHIT6, SFI1, ANKRD55, DOCK9, TXNRD1, PRRC1, WASHC3, TMEM64, GREB1, IL10, ADH5, COL15A1,
HAPLN1, ZCCHC10, DIS3, KDM1B, NSA2, OLAH, SLX4, CDCA7, TBX22, AARD, SRSF8, XRN2, ZC2HC1A, RALYL, GALNT9, FAM161A, QKI, SPIN3, CDC14A, MPHOSPH9, FTHL17, RNF149, PPP1R12B, SLC38A10, WDR17,
KLF8, PCNA, ADGRL4, RPP30, FAM81A, SPOPL, RADX, TMEM169, FAN1, MMP2, SCML2, SUB1, FTO, FARS2, COG3, LZTFL1, CCDC68, SNAI2, NLRP3, DSG2, CAPRIN1, GUCY1B1, CAMSAP2, SLC44A5, TMED5,
WDR47, RNF2, SCML1, SPINK7, ZNF347, ARL6IP6, BOLL, SCAND3, RPIA, INTS15, ZFP69, OSBP, NAA16, N4BP2, GDPD1, AK9, CYP1B1, NFE2L3, CMTM3, KLHL9, GABRB1, LRRC49, NANP, TERT, ADAM22,
SRP14, CNTNAP3, CYP17A1, RNF14, RELCH, PCGF3, POFUT4, PROSER1, IFT81, CCDC186, PLLP, FSAF1, KNTC1, KIF5C, SORBS2, EEPD1, UFL1, BZW1, EPB41L5, HERC4, STARD3NL, LEKR1, ITGA6, C2CD4B, TRIM52,
ARHGAP28, CRADD, GTF2IRD2, SLC16A7, RBBP8, CHUK, PHTF2, HMGB2, CDCA7L, UBE2D1, POLR1F, USP9X, TXK, SPRED1, ZDHHC11, ZDHHC17, NOTCH2, RTN1, HS3ST3A1, SLC1A3, CDCA4, RYK, ZNF750, ITPRID2, PAQR3,
ABCA10, ACTR10, AQP11, NAP1L1, RUFY2, CDC42BPB, SLC6A6, RFK, EGFLAM, LRRC2, GPR75, DSEL, LNX1, ABCC9, SCN9A, GTF2IRD2B, PAGE5, STK17A, KDM4C, DNAJC27, UPF1, CEPT1, ERCC6L2, ADI1, ZNF518A,
CLGN, FYB1, ARFRP1, TMEM236, KIF2A, LACTB2, DOCK2, GFI1, PLGRKT, SERBP1, TMEM50B, CLEC2B, TRMT5, THUMPD1, BRDT, RPS16, SLC20A1, RAB40B, DBT, RDH16, ICOS, CAPN14, RRP15, NOL8, SMARCB1,
COL13A1, FERMT2, LRRTM4, ZNF529, USP38, NCK1, KLHL24, GALR1, ST6GALNAC3, PTGS2, DCPH1, XKRYP7, ZNF569, YWHAE, FUBP1, EGFL8, THAP5, LARP1B, MYOM1, FAM76B, NNT, TNFSF10, SEC61B, ZMYM4, TAOK3,
MRPS7, ZNF184, FGFR1OP2, SLC2A13, DACH2, CDK5R1, EXOC1, DGKB, XKRY, TIA1, SEC23A, RPLP0, HEMGN, BCOR, ZNF333, ENPP2, C2CD4A, GLYATL2, LY75, C3orf70, CLPX, CENPC, DDX46, TMEM107, CHSY1,
PDHX, RUNX1T1, UGT8, PDE1A, KLHL4, STON1, ZNF680, CDH10, COG6, RAD51AP1, EFCAB5, DCTN6, LYSMD3, DSC2, GAL3ST1, WTAP, YEATS4, ORC2, WASF1, TCHP, ZFHX3, USP48, KRTAP13-2, NSG1, TMEM192,
PGM3, N4BP2L2, N4BP2L1, ARHGAP21, TMEM87A, ZNF189, CUL3, PPT1, METTL21A, ARHGAP6, WAPL, FAM149B1, MCCC1, ZDBF2, PPP4R3A, CXCR4, KLHL25, UTP23, ACADL, SLC25A24, PLCH1, ZNF425, ETV7, SLC4A5, DPPA3,
ADAM9, SMYD2, NECAB1, TRIM13, HTR1F, LPAR1, MCHR2, MSMO1, MFSD1, IDS, TOPAZ1, RPGR, GJC1, ECT2, MAP6, SLC28A2, HSPA8, EDIL3, PNPLA8, MTCH1, TTC38, SCP2, ST18, SRSF11, ZNF23,
ABCD2, MFAP3L, ZNF260, ZNF304, FCMR, LONRF2, IGF2BP3, HEY1, POLE2, ELL2, OSBPL10, SETD6, NFATC3, ADPRS, MPP7, ERP44, PABPC5, MLF1, CATSPERT, MRPL20, EVI2B, KIF22, OXR1, DSP, FBXW8,
HECTD2, WDR89, KCNH8, RAB18, GJA1, SLU7, CPPED1, TMEM260, ZPLD1, TMEM196, FTH1, SLC19A3, ANKDD1A, ENPP3, CD86, NBR1, SARAF, SPHKAP, PARG, CYCS, TNPO1, ARMCX5, SCD5, UBA5, ZNF19,
SCO1, NUP50, NF1, CHORDC1, MAN2A1, TNFSF13B, TMEM132B, ZNF124, POC1B-GALNT4, GALNT4, FAM3C, TSSK1B, ATPAF1, C9orf40, CLASP2, PWWP2A, IRF4, KCTD10, TAF9B, CDC7, NUDT12, PYCR1, WDR37, SPOCK1, C1QTNF7,
NETO1, MAGEB1, MRTFB, ZFP1, IKBIP, FOXJ3, SLC18B1, SEPTIN7, TENT5D, HUWE1, PHF14, TMED7-TICAM2, PRKCI, MARCHF3, ADAMTSL3, TNFAIP6, CLDN12, COX10, GPR85, TFRC, ZNF607, DPY19L4, VWA5A, MCC, BCL11A,
GFRA1, COX20, BCCIP, TICAM2, CLK4, FMR1, ST8SIA4, HS3ST1, TP53INP1, CAV1, EZR, RTP1, ACACB, XRCC5, ANXA2R, MTPAP, STAG2, SREK1IP1, KAZN, SQLE, CEP76, CNST, USF3, PURG, HNRNPH2,
RWDD2B, CDH17, CELSR1, LMBRD2, ASAP1, SORBS1, MAGEH1, BMP3, FAM151B, PCDH15, FGD1, DLL3, LOC100507462, TMEM41B, C4orf51, WIPF1, RAP2A, CSMD3, PHAX, LTBP1, FAT4, ZNF436, PROS1, ATP4B, EIF1AY,
ZNF716, TFPI2, ZNF43, LUM, BAG4, MCM9, CKS2, TRIM60, CLU, CREG1, HACE1, NUF2, TNNI1, REEP3, MRS2, PDK4, HLTF, SETX, ATP9A, ANKRD18A, ESYT2, PPP6R2, AP3M2, ABCG2, PHF6,
ZXDA, TMX1, ENTREP3, SLCO4C1, TMEM71, CHMP4B, BZW2, APOF, LVRN, ABHD17B, NR4A3, SGCZ, CMTM6, UBE4B, PER2, FBXO8, ERICH5, TMSB4Y, CCDC169-SOHLH2, INPP5A, CHRAC1, MLH3, ZC3HAV1L, MARK1, MKI67,
INF2, TARS1, EXOC5, ELAC1, DIDO1, EPAS1, PRMT6, PGD, C8orf44-SGK3, THAP9, TYW2, PARP16, JAML, ADAR, C5orf24, BTBD1, PRKAR2B, TPBG, UQCC6, SSR1, ARHGEF35, PI4K2B, SOHLH2, SPATA22, DSN1,
SLC15A5, SLC25A21, LYVE1, PTPRG, ZNF528, NUDT4, KCNS2, KDELR2, SOS2, BMERB1, DPH5, CCSER1, F5, ZFAND4, TRAF6, ABRAXAS1, SGK3, ADAM17, NET1, RCHY1, SUPT6H, ELF2, UBE2A, COL4A6, CHRNA5,
SDHAF3, SRGAP2, ARK2N, ATP11C, CEP63, IPO7, NAV2, CDK1, SACM1L, CHFR, KLHL8, BRD10, MAT2B, ANGPT1, TENT2, GPBP1, SLC4A10, ATP5F1A, TNFRSF1A, IFIT2, XAGE5, SLC30A5, EAF1, PGM2L1, CYP2U1,
FRMD4B, ATP6V1G3, GALNT1, COL25A1, TMEM70, PKHD1, TMEM33, TRIM2, PPA2, ANKRD34B, OR7A5, SUDS3, RFPL4B, TLK1, NLGN4X, XTBD1, RRM1, LPP, TRMT10A, SDE2, ASB16-AS1, SYS1, FGD5, MYL1, FKBP7,
PDLIM5, BCL11B, CNTNAP3B, ARID4A, GOLGA6L10, SPIDR, GAGE1, ADPRH, ILDR1, PAAF1, AGMO, SEC61A1, C10orf88, COMMD8, RB1CC1, DYNLT5, DNAJB14, NKAIN3, ZSCAN4, SH2D1A, TMEM268, TEX15, STK26, QNG1, TBL1XR1,
SOCS4, UBLCP1, PCDH11X, ZNF681, KLHL2, TCTN3, ZSWIM6, RTL5, C6orf47, FBXO22, WFDC8, MIR1915HG, ACTBL2, BOD1L1, DTD2, GPAM, CCN2, OR13A1, GEMIN2, CREM, ANKRD12, PIP4K2A, DZIP3, MAP3K7, SLC26A4,
TFDP3, CLCA4, ISM1, CDC42SE2, NFAT5, CORIN, ABCF1, IL36RN, CABLES2, TPR, BORCS6, CCNB1, HNRNPH3, YTHDF2, PCGF5, GUCA1A, CHD9, CHD6, SUSD5, MRC1, TMEM14EP, GOLGA4, NAA11, DDX21, GORASP2,
MREG, KRT2, CYBB, POLK, GLRA3, ETNK1, SNX13, AFG1L, KCNJ6, MAP7, PTGR3, DCDC1, ALS2, THSD7B, ZC3H12C, ZNF75A, ARL8B, CHRNA1, CCDC43, TRIM44, ZNF516, PRPF38A, KCNA3, ARRDC4, MPHOSPH8,
BLOC1S6, RETREG1, WNT6, MAP1B, AHCYL2, FBXO11, SELENOF, JADE3, TENM1, MBTPS2, TRABD2A, RHOU, NPRL3, HIGD1B, NDUFC2-KCTD14, ZNF561, TXNDC17, RAB27A, KCTD14, MBTPS1, CYRIB, PAK2, PPFIA2, TMEM45B, SLC25A53,
SNIP1, SCRN3, ZP4, HVCN1, BLOC1S4, ACKR2, SIK1, PDCD4, SKIDA1, ESYT1, ZNF674, ZNF670, MYT1, ALG13, MTUS2, DUSP28, MACF1, POU5F2, OASL, CNTLN, CCDC169, CNTNAP4, EREG, G3BP2, AGL,
TMEM254, GDI2, PRPF40A, TMCO5A, UBE2Q2, CPT1A, NMUR1, WDR76, SPTSSA, NEMF, PLPPR4, SYNE2, RASSF8, PIGK, MAP2, API5, LAGE3, TMC7, GPT2, MPZL2, FYCO1, EDA2R, ATG4C, TUBE1, UBQLN4,
COL21A1, NUDT16, CYBRD1, LYST, TTC31, CREG2, EYS, CDH12, FBXO47, SMIM12, RCSD1, PEX10, FAM91A1, RPF1, CAPZA1, DCAF17, P4HA1, SFRP4, PCDH11Y, MYH10, MMRN1, FABP7, ARHGAP5, PTGER4, B3GALT1,
TARS3, UBE2W, CANX, USP24, TXLNGY, UNC119B, TBC1D12, TLR6, TLR4, LITAF, TFB1M, SHPRH, SNX3, ZBTB42

Link: http://www.targetscan.org/cgi-bin/targetscan/vert_70/targetscan.cgi?mirg=hsa-miR-548f
